# MP_INCREASED_SPONGIOTROPHOBLAST_SIZE

Organism: Mus musculus
Source: MSigDB 2026.2.Mm, Mammalian Phenotype Ontology

greater size of the middle layer of the placenta between the outermost giant cells and the innermost labyrinth layer; it has a structural role and also produces several layer-specific secreted factors

Members (11):
- Alg3 (ALG3 alpha-1,3- mannosyltransferase)
- Arid1a (AT-rich interaction domain 1A)
- Arpc1a (actin related protein 2/3 complex, subunit 1A)
- Cited1 (Cbp/p300-interacting transactivator with Glu/Asp-rich carboxy-terminal domain 1)
- Csf2 (colony stimulating factor 2 (granulocyte-macrophage))
- Hsd17b2 (hydroxysteroid (17-beta) dehydrogenase 2)
- Nodal (nodal growth differentiation factor)
- Nrk (Nik related kinase)
- Phlda2 (pleckstrin homology like domain, family A, member 2)
- Plac1 (placental specific protein 1)
- Zmym2 (zinc finger, MYM-type 2)

Exact source: MP:0012098
